microRNA set: CNOT1
Species: Homo sapiens
Database: miEAA, miRTarBase mature

microRNAs (15):
- hsa-let-7b-5p
- hsa-miR-128-3p
- hsa-miR-130b-3p
- hsa-miR-193b-3p
- hsa-miR-218-5p
- hsa-miR-221-3p
- hsa-miR-23a-3p
- hsa-miR-421
- hsa-miR-423-3p
- hsa-miR-454-3p
- hsa-miR-615-3p
- hsa-miR-744-5p
- hsa-miR-766-3p
- hsa-miR-92a-3p
- hsa-miR-93-3p
